Organism: Homo sapiens
Source: Harmonizome dataset GeneRIF Biological Term Annotations
Set type: biological term
Association: gene-biological term associations from literature-supported statements describing functions of genes
Measurement: association by literature curation

Genes (283):
TNFRSF6B, IL6, ARRB2, NPS, DAPK2, CXCL11, SELPLG, VN1R17P, CYBB, TRPC1, HDAC6, CCL23, SOCS1, PROC, DEFB103B, PRKCB, GAS6, PTGDR2, TRIP10, FGF16, FOSL2, CXCL6, MAPK8, TBX21, MAPK1,
CX3CL1, PLEKHG2, ACTR3, S100A8, NPSR1, GNAI1, NOS1, PRKCZ, P2RX1, STAT3, PLAUR, CXCL16, TRPM8, GORAB, BIRC5, LASP1, FAS, SOCS3, PTEN, ACKR3, CXCR2, JAK1, CHRNA7, ABL1, CD9,
CAMP, CXCL9, GNLY, ITGAX, F7, FPR2, WASL, ERBB2, AIF1, CCL2, HAX1, ITGB4, TFAP2A, ECSCR, MMP25, SEMA7A, CCR3, CCR6, PPIA, IL16, MTOR, ARF1, CSF3, VCAN, PIK3CG,
SELE, LCK, ANGPT2, PIP5K1B, GEM, RICTOR, CHRNA3, PTK2B, KLRK1, F3, ITGA9, VASP, CXCL12, ENG, WAS, SNRNP35, IL2RA, FES, DOK1, IGF1, CD74, PF4, CAPN2, ITGAM, PPARG,
JCHAIN, CCR4, MPRIP, TNFSF13B, LSP1, RAC1, JAK3, ACTR2, LGALS3, DOCK2, NOTCH1, KDR, PTX3, WNT10B, CXCL10, CDC42, VTN, SLIT2, CXCR1, AKT1, CXCL13, ANGPT1, EGFR, ROCK1, RHOA,
CCR10, S100A7, SDC1, SDC4, TXN, CCR2, HSPB1, BMP2, CD72, CXCL1, PLA2G4C, ICAM3, CASP8, GNRH1, FPR1, GNRH2, CCL3, MAPK3, MUC1, AGTR1, CNR2, ABL2, TYROBP, STK11, VEGFA,
RGS13, NBL1, ATAT1, PRKCA, BSG, MTDH, CXCR3, FGF2, CRTC2, SRC, LPAR2, CCL21, FLT3, LEP, KIT, CCR5, TNF, TREM2, NRP2, RAC2, BCL2L11, S100A9, CCN3, TEK, TNFAIP6,
GPR132, CCR1, AKT2, CCL8, SPP1, IL18, RHOB, TRPC6, S1PR1, GBF1, LPAR1, P2RY2, JAK2, EGF, CCL11, PLG, ITGA6, MYH9, PPIB, INHBA, OR1D2, MIR31, CXCL17, PTPRJ, CCL17,
CXCR4, CX3CR1, TNFSF12, HEBP1, ITGA4, GREM1, RGMA, HLA-A, TLR2, IL2, DAG1, CCL20, TNFSF11, MMP1, LTB4R, ELMO1, CD244, PARD3, IL17RC, PTGDR, IFNG, VIM, ACKR4, PIP5K1C, ITGAL,
CCL4, RAP1A, ITGAV, DEFB4A, NOX4, TLR4, AGER, ITGB2, COL6A3, RAPGEF3, CCR9, CASP9, PIK3CB, CCN1, F2R, MAPKAPK2, MMP3, THBD, CORO1B, IL17A, ARHGAP32, ENTPD1, THBS1, CRP, CSF2,
PDGFD, PLD2, LTB4R2, HLA-G, ITGB1, MIF, CD38, LCP1, SGPP1, CCL19, CCL5, MMP9, XCR1, CORO1C, PDGFRB, SPTLC1, PSD, LYN, MMP2, CXCL8, C1QA, TFF2, NRP1, EPHX2, PDGFA,
PRKCD, IFNA2, IGFBP6, FLNA, RGS1, CCL22, MARCKS, CCR7

Gene list: chemotaxis
The directed movement of a motile cell or organism, or the directed growth of a cell guided by a specific chemical concentration gradient. Movement may be towards a higher concentration (positive chemotaxis) or towards a lower concentration (negative chemotaxis). (Gene Ontology, GO_0006935)
